TCF21
Homo sapiens, miEAA, TransmiR Transcription factors precursor

microRNAs (65):
hsa-mir-6802, hsa-mir-218-1, hsa-mir-1244-1, hsa-mir-181b-2, hsa-mir-6804, hsa-mir-15a, hsa-mir-199a-2, hsa-mir-6511b-1, hsa-mir-3163, hsa-mir-6830, hsa-mir-6800, hsa-mir-3686, hsa-mir-4700, hsa-mir-6717, hsa-mir-214, hsa-mir-635, hsa-mir-3167, hsa-mir-4524a, hsa-mir-661, hsa-mir-7973-1, hsa-mir-6872, hsa-mir-581, hsa-mir-6825, hsa-mir-6757, hsa-mir-6803,
hsa-mir-6716, hsa-mir-16-1, hsa-mir-12116, hsa-mir-3648-2, hsa-mir-548t, hsa-mir-4696, hsa-mir-4681, hsa-mir-181a-2, hsa-mir-1245a, hsa-mir-1307, hsa-mir-3922, hsa-mir-12117, hsa-mir-2116, hsa-mir-6511a-4, hsa-mir-5193, hsa-mir-3610, hsa-mir-580, hsa-mir-1180, hsa-mir-3142, hsa-mir-146a, hsa-mir-4289, hsa-mir-3188, hsa-mir-548u, hsa-mir-4266, hsa-mir-4711,
hsa-mir-10523, hsa-mir-3120, hsa-mir-4724, hsa-mir-7976, hsa-mir-1245b, hsa-mir-4768, hsa-mir-711, hsa-mir-5698, hsa-mir-4796, hsa-mir-568, hsa-mir-10396a, hsa-mir-216b, hsa-mir-4322, hsa-mir-1236, hsa-mir-4633
